Organism: Caenorhabditis elegans
Source: WormEnrichr library GO Cellular Component GeneRIF Predicted zscore
Set type: genes predicted for the term from their co-expression with genes already linked to it

Genes (200):
ani-1, ani-2, apc-1, apr-1, ari-1.4, aspm-1, athp-1, bltp-2, bmk-1, brf-1, C08F8.3, C14C11.2, C27D9.1, C32D5.10, C49F5.6, C50B6.3, C50F2.2, cacn-1, ccep-97, cdc-25.1, cdt-2, ced-3, ced-9, chl-1, chs-1,
citk-2, clk-2, clsp-1, cpb-3, cpg-4, ctf-4, cye-1, cyk-4, D1044.6, dgtr-1, dna-2, dnsn-1, dog-1, dsh-2, duo-1, ect-2, efl-1, egg-4, egg-5, egg-6, emb-5, ergo-1, exo-3, F12F6.1, F26G1.1,
F33E11.3, F33H2.2, F46B6.5, F54E12.2, gei-6, gla-3, gld-3, glh-2, glp-1, gon-4, gsox-1, H04D03.2, hcp-1, hcp-2, hcp-4, hcp-6, hda-6, herd-1, him-1, him-17, hira-1, hmp-2, hrde-1, hrpk-2, hsr-9,
htp-3, icp-1, ifet-1, ints-2, ints-4, isw-1, K12D12.5, kin-4, klp-19, knl-2, lem-4, let-99, lex-1, lin-36, lin-5, lin-54, lotr-1, maph-1.2, mat-1, mbtr-1, mcd-1, mcm-10, mcm-2, mcm-7, meg-4,
mel-28, memi-1, memi-2, memi-3, mes-4, mex-1, mig-5, mip-1, mip-2, morc-1, mre-11, msh-6, mut-7, nasp-2, nefr-1, nemp-1, nmy-2, nop-1, nos-1, npp-10, npp-14, npp-16, npp-21, npp-8, ntl-2.2,
orc-1, orc-4, par-3, pash-1, pcaf-1, pid-5, pig-1, plk-1, pold-1, pole-1, polh-1, pqn-59, puf-11, R119.1, rcor-1, rga-3, rif-1.1, rme-2, rmh-1, rnp-8, rrf-3, rsa-2, scc-1, scc-3, sep-1,
set-21, set-9, sgo-1, sin-3, smc-3, smc-4, smc-6, smgl-2, snpc-1.2, snpc-4, spd-2, sqv-5, srgp-1, such-1, sumv-1, sun-1, sup-17, swsn-7, T05F1.2, T07C4.3, T12C9.7, T24D1.2, thoc-2, tim-1, top-2,
tpxl-1, ubr-5, ulp-2, unc-59, unc-71, usp-48, W03C9.2, W04A8.6, wago-1, wapl-1, wdr-5.3, wee-1.3, xpf-1, Y119C1A.1, Y24F12A.1, Y43E12A.3, Y48G1C.8, Y53F4B.9, Y77E11A.7, ZC317.7, zen-4, ZK809.5, ztf-18, zyg-12, zyg-9

Set: centriole (GO:0005814)
